# PLAGL1 (PLAG1 like zinc finger 1)

Organism: Homo sapiens
Source: ChEA3 tissue library, urinary
Content: genes co-expressed with the factor in samples of this tissue

Co-expressed genes (300):
DACT1 NID1 GPC6 CDH11 EPB41L2 LRRC17 COL21A1 EDNRA PEG3 ITGA9 PCDH18 OLFML1 OGN CCN4 TCF12 AGTR2 APLNR SGCD ST6GAL2 CPED1 RECK FBXL7 PDE3A RBFOX2 FERMT2
GAS7 FSTL1 ZSCAN26 NREP COL1A1 COL1A2 ELN GPC3 ADGRL3 FAT4 COL3A1 OLFML3 MEST SMAD9 FZD1 ADGRA2 SULT1E1 TTYH2 RNF144A NCAM1 NAALAD2 ROBO2 MOXD1 SEPTIN11 CD248
TCF21 HIF3A LRFN5 DACH1 MEIS1 MYH10 PDGFRA FMNL2 FNDC1 PARVA C1orf198 FKBP7 DCHS1 FMNL3 AFF3 GPX7 C5orf24 ALDH1A2 ASPN KLF12 SEC31A PTN MMP16 ANGPT1 TMEM263
ZIM2 KANK4 ISLR HMCN1 IGDCC4 CDON SPARC ZEB1 CCDC8 FBN2 PCOLCE MAGED2 CXCL12 UBTD2 CNTN5 GLI3 POSTN ZNF521 CLIP3 COL6A6 COL5A1 ADAM12 NRK ADAMTS16 DDR2
GUCY1A1 GXYLT2 PDS5B SEMA3D ZEB2 SPRY1 VCAN EBF1 TJP1 CNTN1 NOTCH2 MMP2 ADGRL2 ADAMTS15 NTM KCTD7 GFRA2 TCF4 NDN PDGFRB GLT8D2 TRIL SETBP1 PCDHGB7 NID2
CALD1 SDC2 AKAP12 ZSWIM6 RP11-589M4.4 IL1RAPL1 FREM1 TRO BNIP3L FMOD PCDHB18P COL5A2 TIA1 ADD3 MYOCD PCM1 CREB5 ADAMTS9 TENM4 DSEL PCDHB15 TBX22 SCN7A ZNF423 DEFA3
TCEAL7 HNRNPDL ZNF618 RASSF8 HEPH TMEM98 SEPTIN7 NTRK2 ADAMTS2 ARMCX1 RUNX1T1 MFAP4 NOX3 CYP1B1 RSPO3 PALLD PKDCC CNTN4 LRRC4C LAMA2 RASSF9 SULT1C4 COL14A1 ALX1 MFAP5
SMOC2 FLRT2 COL16A1 GPCPD1 ADAM33 ARHGEF40 SHISA3 TMEM131L SCUBE3 ZNF532 ZDHHC17 EID1 SPON1 CAPN6 TRIB2 PI15 BOC UTRN THSD7A PCDHB12 ARID5B F10 IL17RD ANTXR1 SGCG
GLI2 GAB1 MAGEL2 DENND5A EFEMP2 ZNF300 RCBTB2 WT1 EPHA3 PJA2 FNDC5 NR2F2 KCTD12 LAMB1 CBLN4 GLI1 PCDHGA2 KCNT2 TMEM119 TNC TMCC3 RBMS3 GLIPR2 TLE4 CREB3L1
GUCY1B1 AHI1 ROR1 SERPINF1 C1QTNF3 HP1BP3 FNBP4 NEO1 AFP KLHL13 CNOT4 CACHD1 MAGED1 MSRB3 DLC1 DOK6 NOL4L RP11-366M4.14 CEP95 AGPAT4 MYH3 SENP7 KERA ATRNL1 ZMYM5
MFAP2 PYGO1 AMPH DENND5B DPP6 TGFB3 DOC2B SMARCE1 GNG2 DACH2 CBLB RYBP SLIT3 KAT6B TMEM100 COL9A3 LEF1 LDB2 MEF2A OMD BTNL2 FOXC2 LCA5 SH3BGRL ARHGAP21
TTC17 MYH8 COL6A3 MEX3B PDGFD TEX26 IL11RA TSPYL4 FBN1 ZNF354C PRDM11 PTPRO ITGA1 ARHGAP20 SYT1 GPBP1 ZCCHC24 RARB LAMA4 CLMP C11orf58 JMJD1C MAFB ST6GALNAC3 ZNF704
